carbohydrate phosphorylation
Homo sapiens, miEAA, miRPathDB GO Biological process mature

microRNAs (2):
hsa-miR-125b-5p hsa-miR-125a-5p
